Jansen's metaphyseal chondrodysplasia
Xenopus tropicalis, Alliance of Genome Resources disease annotations

A metaphyseal dysplasia that has material basis in mutation in PTH receptor which results in short-limbed dwarfism.

Identifier: DOID:0080020
Synonyms: Jansen disease; Jansen metaphyseal chondrodysplasia; Jansen metaphyseal dysostosis; Jansen type metaphyseal chondrodysplasia; metaphyseal chondrodysplasia Murk Jansen type
Parent terms: is a autosomal dominant disease; is a metaphyseal dysplasia
Evidence codes: IEA electronic annotation

Associated genes (1):
- pth1r (parathyroid hormone 1 receptor): implicated via orthology, IEA based on PTH1R (Hsa)
